Organism: Homo sapiens
Source: Harmonizome dataset HPO Gene-Disease Associations
Set type: phenotype
Association: gene-phenotype associations by mapping disease genes to disease phenotypes
Measurement: association by data aggregation

Genes (114):
A2ML1, ABCC9, ACTB, ACTG1, ALDOA, ALX3, ANKRD11, ARID1A, ARX, ASXL1, AXIN2, B3GALT6, B3GAT3, B4GALT7, BRAF, CDH3, CHRNG, COL3A1, CREBBP, DOCK6, DOCK7, DSC3, EFNB1, EPHX1, FGD1,
FGFR2, FGFR3, FIG4, FRAS1, FREM2, GDF3, GDF6, GJB2, GNE, GRIP1, HDAC8, HNF1B, HSPG2, IRX5, KAT6B, KCNJ8, KRAS, KRT14, KRT17, LETM1, LHX1, LIG4, LMNA, LPAR6, LRP2,
LRP5, LRPPRC, MAN2B1, MAP2K1, MAP2K2, MBTPS2, MEOX1, MID1, NBN, NECTIN4, NELFA, NF1, NIPBL, NOP10, NOTCH2, NRAS, NSD1, NSD2, NSUN2, PCNT, PEPD, PEX19, PHF8, PLEC, POLR1C,
POLR1D, PTPN11, RAB18, RAB3GAP1, RAB3GAP2, RAD21, RAF1, RIT1, RNU4ATAC, SAT1, SHOC2, SLC12A6, SLC39A4, SMARCA2, SMARCA4, SMC1A, SMC3, SOS1, SPINK5, SPRED1, SRCAP, TBC1D20, TBX6, TCF12, TCOF1,
TECPR2, TFAP2A, THOC6, TMCO1, TP63, TSC1, TWIST1, UBE2A, UBR1, VPS13B, WASHC5, WNT10A, ZC4H2, ZDHHC15

Set: abnormality of the scalp hair
An abnormality of the hair of head. (Human Phenotype Ontology, HP_0100037)
Link: http://compbio.charite.de/hpoweb/showterm?id=HP:0100037
